Organism: Homo sapiens
Source: Enrichr library lncHUB lncRNA Co-Expression
Set type: genes whose expression correlates most with the named gene across public RNA-seq samples
Resource: https://amp.pharm.mssm.edu/lnchub/

Genes (100):
ZNF878 DNMT3B FBN2 MAFA NEUROG2 DND1 TRIML2 SRGAP1 ARID3B ZIC3 NKX3-2 SLC7A3 DPPA3 MPO IFI27 AZU1 DSCC1 SP9 TET1 DZANK1 DPPA4 CDH12 SSTR1 DISC1 MYO16
KCNG1 ZNF423 CLEC4F HES3 QRFPR KHDC1L FRAT2 PRR23B DLX5 ARGFX ZNF398 COL25A1 ZNF157 IRF7 FAM171B GFI1 GDF3 TRIM71 CPA3 DENND10 PRDM14 TEAD4 UBR7 QRICH2 CLEC11A
SIX1 MTMR12 TERF1 ZIC2 KCNH5 IFITM1 ELANE DLX6 TRIM75 NLRP2 RELA EBF3 NLRP7 TRIM60 DNMT3L CTSG DACT1 CYP4X1 TMSB15B EFNA5 NODAL GRM4 ZIC5 GPR33 HGF
BOC LIN28B DPPA2 TLL1 ZSCAN10 CDH24 ZFP42 KLF17 MLNR AGAP9 TMC1 POU5F1B RIPPLY3 CST7 LIN28A GBX2 HESX1 SIX3 NTNG2 JARID2 POU5F1 SIX4 UGT3A2 PCDH19 ZNF625

Set: LINC01097
